Gene list: PMC7818749-12931 2021 1617 MOESM3 ESM.xlsx-TBX2 Enriched Known Motifs-Motif Alt ID TBX2
Species: Homo sapiens
Database: Enrichr library Rummagene transcription factors
Study: PMC7818749
Set type: gene sets mined from supplementary tables of open-access papers
Resource: https://rummagene.com/

Genes (188):
NKX6-1, HEY2, SP2, FOXB1, HOXD11, SIX2, ZNF384, FOXC1, BARX1, SP1, VSX2, HESX1, MSX2, HOXA10, GBX1, PROP1, HOXA2, OTX2, ERG, POU3F1, KLF5, POU3F3, ELK4, RBPJ, MZF1,
ID4, NR3C1, BATF3, SP8, GSX1, LHX9, ALX3, HOXA5, HOXC13, EGR4, MXI1, PITX3, HOXB13, HOXD13, POU4F1, IRF7, CDX1, HOXC10, HNF1B, RFX3, HNF1A, VDR, ASCL1, ONECUT2, RAX,
MNX1, STAT1, ISX, BSX, MEF2A, BARHL2, MIXL1, REST, GSC2, MYCN, CREB1, ESX1, E2F4, E2F6, NFAT5, TEAD1, SREBF2, VSX1, MEF2C, GSX2, NEUROD1, PRRX1, MLXIPL, KLF14, EMX2,
POU4F2, SRY, MEF2B, HEY1, NR3C2, SPIC, FOXG1, STAT3, CLOCK, FOXP3, CEBPD, TBX2, POU3F2, RUNX1, FOXI1, NKX6-2, SNAI2, KLF9, FOXP1, LMX1A, TCF7L2, RFX2, EVX2, ZEB1, SOX13,
GATA6, ZNF354C, HIF1A, TCF3, GSC, SPIB, NOTO, TBX21, FOXO6, MSX1, UNCX, POU1F1, KLF4, POU5F1B, EMX1, POU2F2, KLF16, POU5F1, HOXA13, MLX, TBX4, DLX6, LBX2, MNT, SPDEF,
RFX4, ETV6, TFDP3, FOXC2, PDX1, LHX2, VAX1, TEAD2, POU2F1, HOXB3, MEOX1, EVX1, TFDP1, NFATC1, FOXO3, MGA, FOXD2, FOXK1, TBX15, PHOX2A, HOXB2, SP3, GBX2, ELF5, LMX1B,
FOXP2, FIGLA, EHF, SOX15, HOXC11, SOX10, ELF4, FOXO4, NHLH1, POU4F3, TBP, NFATC3, BHLHE40, ATF7, ONECUT3, MAX, BORCS8-MEF2B, TEAD4, TBX5, ETS1, IRF1, ZBTB7A, ZNF263, TBX20, MEF2D,
EN1, MEOX2, NFATC2, POU6F2, CENPB, VAX2, POU6F1, FOXK2, ZNF143, TBR1, PAX4, FOXD1, TCF4
